# BCLAF1 (BCL2 associated transcription factor 1)

Organism: Homo sapiens
Source: TransmiR v3, literature

Repressed microRNAs (1):
- hsa-mir-218: PMID 25943352
